Organism: Mus musculus
Source: Mouse Genome Informatics, Mammalian Phenotype annotations of single-gene genotypes

Genes whose perturbation gives this phenotype (1):
- Crh (corticotropin releasing hormone): Crh<tm1Maj>/Crh<tm1Maj> PMID:15033910

Further genes annotated to more specific terms (16):
- Chga (chromogranin A)
- Npas2 (neuronal PAS domain protein 2)
- Pdc (phosducin)
- Kl (klotho)
- Aldh7a1 (aldehyde dehydrogenase family 7, member A1)
- Slc6a2 (solute carrier family 6 (neurotransmitter transporter, noradrenalin), member 2)
- Nr3c1 (nuclear receptor subfamily 3, group C, member 1)
- Bmal1 (basic helix-loop-helix ARNT like 1)
- Ffar3 (free fatty acid receptor 3)
- Vav3 (vav guanine nucleotide exchange factor 3)
- Epas1 (endothelial PAS domain protein 1)
- Egln3 (egl-9 family hypoxia-inducible factor 3)
- Vav2 (vav guanine nucleotide exchange factor 2)
- Braf (B-Raf proto-oncogene, serine/threonine kinase)
- Dbh (dopamine beta hydroxylase)
- Acvrl1 (activin A receptor, type II-like 1)

Phenotype: abnormal circulating noradrenaline level
aberrant blood amount of the hormone secreted by the adrenal medulla and acts as a neurotransmitter in the sympathetic peripheral nervous system and in some tracts of the CNS; noradrenaline is the demethylated biosynthetic precursor of epinephrine
Identifier: MP:0005663
Synonyms: abnormal circulating norepinephrine level
Parent terms: is a abnormal noradrenaline level; is a abnormal circulating hormone level
Child terms with annotated genes: absent circulating noradrenaline (1); decreased circulating noradrenaline level (6); increased circulating noradrenaline level (9)
